translation release factor activity, codon nonspecific
Drosophila melanogaster, Gene Ontology annotations

A translation release factor that is not specific to particular codons; binds to guanine nucleotides.

Identifier: GO:0016150
Parent terms: is a translation release factor activity
Aspect: molecular function
Evidence codes: IBA biological aspect of ancestor; ISS sequence or structural similarity

Genes annotated directly (1):
- CG6094 (uncharacterized protein): enables, ISS; IBA
